microRNA set: endoplasmic reticulum exit site (GO:0070971)
Species: Mus musculus
Database: miEAA, GO Annotations indirect mature

microRNAs (67):
mmu-let-7b-5p, mmu-miR-1192, mmu-miR-122-5p, mmu-miR-1264-3p, mmu-miR-126a-5p, mmu-miR-129-1-3p, mmu-miR-129-2-3p, mmu-miR-129-5p, mmu-miR-139-5p, mmu-miR-149-5p, mmu-miR-15a-5p, mmu-miR-16-5p, mmu-miR-17-5p, mmu-miR-181a-5p, mmu-miR-181b-5p, mmu-miR-181c-5p, mmu-miR-181d-5p, mmu-miR-1896, mmu-miR-1968-5p, mmu-miR-19b-3p, mmu-miR-205-5p, mmu-miR-207, mmu-miR-24-3p, mmu-miR-291a-5p, mmu-miR-291b-5p,
mmu-miR-297a-5p, mmu-miR-3058-5p, mmu-miR-3060-3p, mmu-miR-3064-5p, mmu-miR-3074-1-3p, mmu-miR-3085-3p, mmu-miR-3089-5p, mmu-miR-3106-5p, mmu-miR-324-3p, mmu-miR-328-3p, mmu-miR-331-3p, mmu-miR-335-3p, mmu-miR-335-5p, mmu-miR-340-5p, mmu-miR-3470a, mmu-miR-3473c, mmu-miR-3475-3p, mmu-miR-369-3p, mmu-miR-374b-5p, mmu-miR-409-3p, mmu-miR-425-5p, mmu-miR-466b-3p, mmu-miR-466c-3p, mmu-miR-466l-3p, mmu-miR-466p-3p,
mmu-miR-486a-5p, mmu-miR-486b-5p, mmu-miR-491-5p, mmu-miR-493-3p, mmu-miR-495-3p, mmu-miR-5101, mmu-miR-5114, mmu-miR-5129-5p, mmu-miR-5133, mmu-miR-546, mmu-miR-669n, mmu-miR-673-3p, mmu-miR-709, mmu-miR-743a-3p, mmu-miR-743b-3p, mmu-miR-758-3p, mmu-miR-9-5p
